Organism: Homo sapiens
Source: DSigDB
Evidence: ChEMBL activity

Targets (2):
- ALDH1A1 (aldehyde dehydrogenase 1 family member A1): Potency 10000.0 nM
- HSD17B10 (hydroxysteroid 17-beta dehydrogenase 10): Potency 1584.9 nM

Compound: Thiophanate-methyl
